TG(20:3n6/16:1(9Z)/22:5(4Z,7Z,10Z,13Z,16Z))
Homo sapiens, Harmonizome dataset HMDB Metabolites of Enzymes

Link: http://www.hmdb.ca/metabolites/HMDB53753
Set type: metabolite
Association: protein-metabolite associations by manual literature curation
Measurement: association by literature curation

Genes (34):
APOA1, APOA4, APOA5, APOB, APOC3, APOE, CD36, CEL, CES1, CETP, CPT1A, CPT1B, CPT2, DGAT1, DGAT2, LIPA, LIPC, LIPE, LIPF, LIPG, LPL, MGLL, MOGAT1, MOGAT2, MOGAT3,
MTTP, P4HB, PLB1, PNLIP, PNLIPRP1, PNLIPRP2, PNPLA3, PNPLA4, SLC27A1
